Organism: Homo sapiens
Source: Harmonizome dataset Pathway Commons Protein-Protein Interactions
Set type: interacting protein
Association: protein-protein associations from low-throughput or high-throughput protein-protein interaction data
Measurement: association by data aggregation

Genes (1):
DLG3

Gene set: S100A3
S100 calcium binding protein A3. The protein encoded by this gene is a member of the S100 family of proteins containing 2 EF-hand calcium-binding motifs. S100 proteins are localized in the cytoplasm and/or nucleus of a wide range of cells, and involved in the regulation of a number of cellular processes such as cell cycle progression and differentiation. S100 genes include at least 13 members which are located as a cluster on chromosome 1q21. This protein has the highest content of cysteines of all S100 proteins, has a high affinity for Zinc, and is highly expressed in human hair cuticle. The precise function of this protein is unknown. [provided by RefSeq, Jul 2008] (NCBI Entrez Gene Database, 6274)
Link: http://www.ncbi.nlm.nih.gov/gene/6274
